# spinocerebellar ataxia type 8

Organism: Homo sapiens
Source: GenCC gene-disease validity submissions

Genes (2):
- ATXN8 (ataxin 8): moderate (autosomal dominant, Ambry Genetics); supportive (autosomal dominant, Orphanet)
- ATXN8OS (ATXN8 opposite strand lncRNA): moderate (autosomal dominant, Ambry Genetics)

Identifier: MONDO:0012116
